SPI1 26923725 Chip-Seq MACROPHAGESS Mouse
Mus musculus, Enrichr library ChEA 2022

Study: PMID:26923725
Set type: target genes near binding peaks of a transcription factor in ChIP experiments
Resource: https://maayanlab.cloud/chea3/

Genes (1469):
Aarsd1, Abca3, Abcg4, Abhd13, Abhd3, Abi1, Acap2, Ace2, Acot1, Acot4, Acsbg2, Acsm1, Acy3, Adam17, Adam23, Adam30, Adamts2, Adamts7, Adamtsl2, Adat3, Adcy3, Add3, Adi1, Adora1, Adra2b,
Adrb1, Afg3l2, Afmid, Agfg1, Agmat, Agrn, Agtpbp1, Agtr2, Ahdc1, Prg3, Aipl1, Akap8l, Akap9, Akirin1, Akt2, Aldh18a1, Aldh1a3, Aldh2, Aldh3b1, Aldh7a1, Aldh9a1, Aldoc, Alg1, Alg3, Alkbh3,
Alkbh5, Alkbh6, Alox12, Alox15, Alpk2, Alpk3, Amhr2, Ammecr1l, Angel2, Angpt1, Angpt2, Angptl4, Ankdd1b, Ankrd13d, Ankrd23, Ankrd40, Ankrd44, Ankrd46, Anxa10, Anxa6, Ap1g2, Ap1s3, Ap2m1, Apc, Apip,
Apoa4, Apold1, Aptx, Aqp8, Arfgap3, Arg2, Arhgap11a, Arhgap12, Arhgap23, Arhgap31, Arhgap32, Arhgdia, Arhgef1, Arhgef18, Arhgef2, Arl13b, Arl4c, Arl5c, Arl6ip6, Armc2, Armc3, Arpc2, Arrdc4, Arsi, Arvcf,
Asah2, Asap1, Asap3, Asb8, Ascc3, Aspa, Ass1, Asxl2, Atad5, Atcay, Atf3, Atg9a, Atp11a, Atp1b2, Atp2a2, Atp2c1, Atp6ap2, Atp6v1b2, Atxn1l, Auh, Aup1, B3gat3, B4galnt2, B9d1, Bag2,
Bag3, Bahd1, Baiap2l1, Bank1, Batf, Baz1b, Bcas1, Bcl2l10, Bcl2l13, Bcl6, Bcl9l, Bend4, Birc3, Birc7, Bmf, Boll, Bptf, Brdt, Brms1, Btbd17, Btbd2, Btla, Bub3, Bud13, Bzw1,
C1ql3, C2cd2l, C4a, C5ar1, Cables1, Cacna1d, Calcrl, Camk1d, Camk2g, Capg, Capns2, Card10, Carhsp1, Cars2, Casp8ap2, Cbll1, Cbr3, Cbs, Cc2d2a, Ccdc112, Ccdc126, Ccdc154, Ccdc30, Ccdc50, Ccdc61,
Ccdc63, Ccdc74a, Ccdc88a, Ccdc90b, Ccl4, Ccl7, Ccnl2, Ccr5, Cct3, Cd164l2, Cd276, Cd28, Cd300c, Cd300e, Cd300ld, Cd320, Cd38, Cd52, Cd6, Cd7, Cd70, Cd72, Cd74, Cd79a, Cd79b,
Cd80, Cd9, Cdc16, Cdc37, Cdc42bpb, Cdc5l, Cdca5, Cdcp2, Cdh13, Cdh22, Cdk11b, Cdkl3, Cebpd, Cebpg, Cebpz, Celf1, Celf5, Celsr3, Cenpf, Cenph, Cenpn, Cep120, Cep68, Cep70, Cep76,
Cercam, Cerkl, Cfl1, Cgn, Ch25h, Chac1, Chchd10, Chia1, Chka, Chn1, Chrne, Ciita, Cimip2a, Cirbp, Clcnka, Cldn12, Cldn7, Clec10a, Clec12b, Clec16a, Clec1b, Clec3b, Clic1, Clic4, Clip2,
Cln8, Clps, Clrn1, Cmtm5, Cmtm6, Cmtm7, Cmtm8, Cnih4, Cnnm3, Cnot12, Cnot2, Cnr2, Cnrip1, Cog8, Col11a2, Col15a1, Col5a1, Col7a1, Commd3, Cops7a, Coq6, Coq9, Coro1b, Coro7, Cort,
Cox19, Cpsf7, Cpt1a, Cpvl, Crat, Crbn, Creb3l2, Creg1, Creld1, Crem, Crhr1, Crim1, Crkl, Crtam, Cry1, Cryaa, Crygn, Cryl1, Csad, Cse1l, Csnk1d, Cspg4, Csrnp1, Csrnp2, Cst11,
Cstl1, Ctbs, Ctdsp1, Gip, Ctnna3, Ctr9, Ctsf, Cubn, Cyb5d1, Cyp11b1, Cyp24a1, Cyp2w1, Cyp8b1, Dab2, Dapk2, Daxx, Dcaf11, Dctn1, Dctpp1, Ddi1, Ddo, Ddr1, Ddr2, Ddx3x, Ddx4, Ddx41,
Ddx56, Def6, Dennd2a, Dennd4c, Dgcr8, Dgka, Dgkg, Dgkh, Dguok, Dhrs2, Diablo, Dicer1, Dido1, Dio1, Dlat, Dlg4, Dlg5, Dmpk, Dmrt3, Dmtf1, Dna2, Dnaja1, Dnajc22, Dnase1, Dnase1l2,
Dock7, Dot1l, Dpagt1, Gpt, Dpf1, Dpf3, Dpp3, Dpp7, Dqx1, Drc12, Dscaml1, Dtx3l, Dtx4, Dusp6, Dusp7, Dvl1, Dyrk3, Dzip1l, E2f5, Ebna1bp2, Ecsit, Edc3, Eef1d, Eef1g, Eeig1, Egln3,
Egr1, Egr2, Ehd1, Ehf, Ehmt1, Eif1ad, Eif1b, Eif2ak3, Eif2b4, Eif3d, Eif3k, Eif4a1, Eif4a2, Eif4ebp2, Elf2, Elf3, Ell2, Ell3, Elmo2, Elp3, Emd, Eno2, Enpp1, Eomes, Ephb6,
Eps8l3, Ercc3, Ercc4, Ercc6, Ercc6l, Ergic1, Erich1, Ern2, Errfi1, Esco1, Etnk1, Ets1, Etv6, Exosc1, Exosc3, Exosc8, Extl1, F10, F12, Fabp5, Fam107b, Fam161a, Fam174b, Fam185a, Fam43a,
Fam47e, Fam78a, Fasn, Fbl, Fbrs, Fbxl6, Fbxo41, Fbxo47, Fbxw11, Fchsd1, Fem1b, Fgd2, Fgf7, Fgr, Fhit, Fhl3, Fkbp5, Flad1, Fli1, Fmnl1, Fndc3a, Fndc4, Fnip1, Fosl1, Foxe1,
Foxj1, Foxn4, Foxo1, Foxs1, Fpgs, Frem2, Fyttd1, Fzd8, Gabarap, Gabpa, Gal3st1, Galnt2, Galntl5, Galr1, Gan, Gar1, Gas6, Gata5, Gbf1, Gbgt1, Gbx1, Gcat, Gdi2, Gemin4, Gemin5,
Ggcx, Ghrl, Ghsr, Gimap4, Gipr, Gja5, Glb1l2, Gli3, Glp2r, Gls, Gls2, Glyr1, Gmpr, Gna11, Gnaq, Gng12, Gnl2, Gosr1, Gp1ba, Gpat2, Gpm6b, Gpn2, Gpnmb, Gpr137, Gpr25, Gpr55,
Gpr62, Gramd1c, Greb1, Grem2, Grhl3, Gria1, Grin1, Grsf1, Gsg1, Gspt1, Gsta4, Gstm1, Gstm3, Gstm4, Gtf2h4, Gtf3a, Gtpbp4, Ngb, Gtsf1, Guca1b, Gsr, Hadhb, Hand1, Has3, Haus4, Hcls1,
Hcrt, Hdac7, Hebp1, Heca, Hecw1, Hecw2, Hemgn, Hes1, Hey1, Hgsnat, Hic2, Higd2a, Hk3, Hmg20a, Hmga1, Hmgcs2, Hmgxb3, Hmox2, Hnf1b, Hnrnph3, Hnrnpk, Homer1, Hoxa6, Hoxa7, Hoxc13,
Hps6, Hrk, Hs3st6, Hsd11b1, Hsd17b1, Hsd17b11, Hsf4, Hsp90aa1, Hsp90ab1, Hspa13, Hspa1b, Hspb7, Hspb9, Htr7, Htt, Hvcn1, Hyi, Ibtk, Ica1l, Iffo2, Ifi30, Ifna5, Ifnar1, Ifnb1, Ifngr2,
Ifnk, Igf2bp2, Igfals, Igfbp2, Igfbp4, Igsf8, Ihh, Il10ra, Il10rb, Il11, Il12a, Il15, Il17ra, Il18r1, Il1r1, Il21r, Il23a, Impa1, Impdh1, Impdh2, Ing1, Inmt, Inpp4b, Insl6, Ints5,
Ints7, Intu, Ipcef1, Ipo8, Ippk, Irf6, Irgq, Irx4, Isl2, Isx, Isy1, Itga6, Itga7, Itgb5, Itpr3, Jakmip2, Jazf1, Kank3, Kat5, Kazald1, Kbtbd4, Kcnb1, Kcnd3, Kcng4, Kcnj12,
Kcnk15, Kcnk16, Kcnk2, Kcnk7, Kcns1, Kcnu1, Kcnv2, Kctd11, Kctd17, Kctd20, Kdelr3, Kdm2a, Kdm4a, Khsrp, Kif11, Kif13b, Kif21a, Kif3b, Kif5b, Kifap3, Klc4, Klhdc8a, Klhl22, Klhl8, Kremen1,
Kri1, Krr1, Krt18, Krt26, Krt80, Krt82, Krt84, Kti12, Lama5, Lamc3, Lamp1, Larp4b, Lasp1, Lats2, Lax1, Lbr, Lbx1, Lcn9, Ldlr, Ldlrad1, Ldlrad2, Letm2, Lfng, Lhx2, Lig4,
Lipc, Litaf, Llgl1, Lman1l, Lman2, Lonp1, Loxl1, Loxl3, Lpl, Lpo, Lpp, Lrp2bp, Lrp5, Lrrc20, Lrrc23, Lrrc32, Lrrc42, Lrrc63, Lrrc8b, Lrrk1, Lsg1, Lsm2, Lsm6, Lsm7, Ltv1,
Ly6d, Ly6g5c, Ly86, Lyg1, Lypd4, Lypd6b, Macrod1, Mad1l1, Mafk, Magee2, Maml1, Maml2, Man1a2, Map1lc3a, Map3k11, Map3k6, Map3k8, Map4k1, Map4k2, Mapk8ip3, Mapre1, Mapre3, Marcksl1, Matn2, Matr3,
Max, Mboat1, Mcat, Mcl1, Mcm2, Mcm9, Mcoln1, Mcph1, Mdc1, Mdm4, Me2, Med24, Mef2d, Meox1, Mettl5, Mettl9, Mex3a, Mex3d, Mfap2, Mfng, Mgam, Mgat3, Mif, Mif4gd, Mink1,
Mip, Mknk2, Mkx, Mllt6, Mlst8, Mmd2, Mmp12, Mmp14, Mmp2, Mmp24, Mobp, Mogs, Morc3, Mpdu1, Mphosph6, Mppe1, Mpzl3, Mr1, Mri1, Mrpl11, Mrpl12, Mrpl2, Mrpl20, Mrps10, Mrps26,
Mrps28, Mms19, Ms4a10, Msgn1, Msto1, Mta3, Psap, Mthfsd, Mtmr2, Mtpap, Mttp, Mtus2, Muc20, Mus81, Mutyh, Mxd3, Myadm, Mybphl, Myd88, Myl3, Mylk, Mylk2, Myo10, Myo1h, Myo5a,
Myoz2, Myoz3, Mypop, Myrip, Naa20, Naa25, Nab2, Nadk, Nae1, Nagk, Nagpa, Nanp, Nasp, Nat10, Ncapd2, Ncbp2, Ncoa5, Ncs1, Ndufa11, Necab2, Nek5, Neurod2, Nf1, Nrf1, Nfil3,
Nfkbie, Nherf2, Nhlrc1, Nhsl2, Ninj2, Nkd1, Nkx2-2, Nkx2-5, Nlk, Nmd3, Nol6, Nop2, Nostrin, Notch1, Noto, Notum, Npas4, Npb, Npepps, Nppc, Nps, Nptx1, Nr0b2, Nr2c2ap, Sf1,
Nrm, Nrp2, Nrtn, Nsmaf, Nt5dc3, Nubp1, Nudt8, Nup160, Nup210l, Nup98, Nxf1, Nxt1, Oas2, Ola1, Olah, Onecut3, Ooep, Oosp1, Opa3, Opn1sw, Opn3, Otud5, Otud7a, Otud7b, Ovol1,
P2rx6, P2ry13, Pabpc4, Pacsin1, Pacsin2, Pak1ip1, Pak6, Pank2, Pard6b, Parl, Parn, Pate2, Paxip1, Pbld1, Pbx1, Pbx4, Pcbp3, Pcbp4, Pcdhga2, Pcdhgb2, Pcdhgb4, Pcdhgc5, Pcnp, Pdcd7, Pdcl2,
Pde10a, Pde4a, Pde4d, Pde6a, Pde6c, Pde7b, Pdik1l, Pdp1, Pdss1, Pdxdc1, Pdyn, Pef1, Peli3, Pemt, Pes1, Pex3, Phactr1, Phb2, Phf12, Phf2, Phf21b, Phgr1, Phldb3, Pias1, Pigc,
Pigp, Pigz, Pik3ca, Pik3cd, Pink1, Pip5k1c, Pir, Piwil2, Pkd1l2, Pkd2l1, Pkp2, Pla2g2c, Pla2g2e, Pla2g3, Pla2g6, Plag1, Plau, Plaur, Plcd1, Plce1, Plek, Plekha6, Plekhg6, Plekhj1, Plekhm2,
Plin4, Plin5, Plk3, Plxdc1, Plxnc1, Plxnd1, Pms1, Pnoc, Podxl2, Pofut1, Polq, Polr2g, Polr2h, Polr3k, Pou4f1, Pphln1, Ppib, Ppih, Ppp1cb, Ppp1r1a, Ppp1r8, Ppp2ca, Ppp2r1b, Ppp2r5b, Ppp6c,
Prdm16, Prelp, Prkag1, Prkar2a, Prkca, Prkcd, Prkdc, Prodh, Prokr1, Pros1, Proz, Prpf3, Prpf40b, Prps2, Prr5, Prrg4, Prss12, Prss21, Prss36, Prss37, Prss38, Prss41, Prune2, Psapl1, Psen1,
Psma5, Psmb6, Psmc3ip, Psmd1, Psmd12, Psmd6, Psmd9, Psme3, Pspc1, Ptp4a2, Ptpn1, Ptpn13, Ptpn6, Ptpra, Purb, Pwp2, Pxt1, Pygo2, Pyroxd2, Qsox2, Rab1b, Rab20, Rab24, Rab26, Rab30,
Rab42, Rab5b, Rab5c, Rabac1, Ralgapa1, Rap1b, Rap1gap2, Rapgef6, Raph1, Rasa3, Rassf10, Raver1, Rbbp7, Rbm14, Rbm22, Rbm44, Rbm4b, Rbm8a, Rbx1, Rcan1, Rce1, Rchy1, Recql4, Reep4, Reg4,
Rell1, Reps2, Rere, Retsat, Rev3l, Rexo1, Rftn1, Rfx8, Rfxap, Rgs14, Rgs3, Rhob, Rhobtb2, Rhod, Rhof, Ric3, Rilp, Rilpl2, Rimbp3, Rims3, Rin1, Rassf4, Ripk2, Ripply3, Rit1,
Rlf, Rnaseh2c, Rnd1, Rnf103, Rnf11, Rnf112, Rnf157, Rnf19a, Rnf19b, Rnf215, Rnf24, Rnf8, Robo1, Robo3, Rock1, Rock2, Rogdi, Rp1l1, Rpl22l1, Rpl27, Rpl32, Rpl35a, Rpl36, Rpl9, Rplp0,
Rpn1, Rps6ka1, Rrm2, Rrp1b, Rrp7a, Rsbn1l, Rsl24d1, Rtkn2, Rtn4rl2, Rtp3, Rtp4, Rufy1, Runx1, Runx3, Rwdd2a, Rwdd2b, Rxfp4, Ryr1, S100a5, S100a7a, Cabp1, S1pr4, Sac3d1, Sack1f, Sack1g,
Sack1h, Samsn1, Sarnp, Sbk2, Scamp5, Scarb2, Scarf1, Scarf2, Scgn, Scml4, Scn11a, Scnn1a, Scpppq1, Scrt1, Sdf2l1, Sdhaf1, Sec14l3, Sec24d, Sema3f, Sema5a, Sema7a, Senp5, Senp7, Sla, Serpine2,
Sertad2, Sesn2, Setd4, Sf3b2, Sfta2, Sfxn2, Sfxn4, Sgta, Sh3d19, Sh3glb2, Shbg, She, Sin3a, Sit1, Slc12a8, Slc13a3, Slc15a1, Slc16a4, Slc18a1, Slc19a3, Slc1a4, Slc22a12, Slc22a8, Slc24a1, Slc24a2,
Slc25a10, Slc25a20, Slc25a23, Slc25a42, Slc25a45, Slc26a4, Slc29a4, Slc2a13, Slc2a4, Slc2a8, Slc2a9, Slc30a7, Slc35a5, Slc35b2, Slc36a2, Slc36a3, Slc36a4, Slc37a1, Slc38a10, Slc39a8, Slc39a9, Slc44a4, Slc45a1, Slc46a3, Slc61a1,
Slc75a1, Slc7a6, Slc9a3, Slc9a4, Slc9d1, Slco5a1, Slfn5, Slmap, Sltm, Smarca2, Smarcd1, Smarcd2, Smc4, Smchd1, Smn1, Smndc1, Smtnl1, Smurf2, Smyd5, Snapc4, Snf8, Snrnp200, Snrpa, Snrpb2, Snrpc,
Snrpd1, Snx32, Snx33, Soat2, Socs3, Socs5, Son, Sorl1, Sos2, Sox30, Sp7, Spa17, Spaca3, Spata1, Spats2, Spink4, Spire2, Spocd1, Spryd4, Sptlc1, Sqle, Sri, Srp14, Srp68, Ssh2,
Sspn, St3gal6, Stac2, Stag1, Stard8, Stat5a, Stau1, Stbd1, Stk35, Stk38l, Stmn2, Stmn4, Stoml2, Stox1, Stra8, Stx6, Stxbp2, Supt5, Susd2, Susd4, Suv39h1, Syde2, Syncrip, Synj1, Syt1,
Syt6, Sytl5, Taf3, Taf7, Tal2, Tapbp, Tarbp2, Tarm1, Tas1r2, Tas1r3, Tatdn1, Tax1bp3, Tbc1d22b, Tbc1d7, Tbc1d8, Tbc1d9b, Tbkbp1, Tbx21, Tbxas1, Tcf15, Tchp, Tcp11, Tecpr1, Tectb, Teddm1a,
Tekt3, Tfg, Tgfbi, Tgfbr2, Tgif2, Thy1, Ticam2, Tigit, Tlcd2, Tlk1, Tlr1, Tlr3, Tlx3, Tm4sf19, Tm9sf3, Tmbim6, Tmc6, Tmed4, Tmed9, Tmem109, Tmem119, Tmem123, Tmem132a, Tmem186, Tmem209,
Tmem229b, Tmem50b, Tmem51, Tmem59l, Tmem97, Tmprss12, Tmprss9, Tnfaip1, Tnfrsf17, Tnfrsf19, Tnfrsf8, Tnfsf10, Tnfsf15, Tnk1, Tnks, Tnrc18, Tns4, Tomm20l, Tor1b, Tpd52, Tpsb2, Tpsg1, Tra2a, Traf4, Trafd1,
Trappc4, Trappc5, Trh, Trib1, Trim11, Trim14, Trim63, Trio, Triobp, Trip6, Trmt2a, Trpc4ap, Tsc1, Tsen34, Tsen54, Tspan17, Ttc23l, Ttc27, Ttc9b, Ttll12, Ttll9, Ttyh1, Tuba1b, Tuba4a, Tubb1,
Tubb6, Tubgcp3, Tut1, Ubap2l, Ube2g1, Ubl4b, Ubn1, Ubxn7, Ugdh, Uhrf1, Uimc1, Ulk3, Umps, Unc5b, Unc93b1, Upk3a, Urb1, Urb2, Urod, Usp10, Usp49, Usp6nl, Ust, Utp15, Utp3,
Uts2r, Vamp1, Vamp2, Vamp8, Vcl, Veph1, Vma12, Vps25, Vps33a, Vps37b, Vps52, Vsig2, Vtn, Vwf, Wbp1, Wbp2nl, Wdfy3, Wdr37, Wdr48, Wdr53, Wdr5b, Wdr62, Wdr81, Wfdc11, Wfdc2,
Wfdc5, Wipi1, Wnk2, Wnt6, Wnt8a, Xab2, Xkr9, Xpo5, Xylb, Yars2, Ydjc, Yipf6, Ypel2, Zbp1, Zbtb12, Zbtb43, Zbtb8a, Zc3h12c, Zc3h7a, Zdhhc14, Zeb1, Zfp82, Zfp90, Zfpm1, Zhx3,
Zmym4, Zmym6, Zmynd11, Zmynd19, Znhit2, Znrf2, Znrf4, Zp1, Zp2, Zp3, Zscan10, Zscan5b, Zxdc, Zyg11a, Zyx
